Panel: Mendeliome (part 13 of 24)
Species: Homo sapiens
Database: PanelApp Australia gene panels (green: diagnostic grade; amber: borderline; red: low evidence)
Description: This panel was developed and is maintained by VCGS, and contains genes currently associated with Mendelian gene disorders. This excludes genes listed in the Incidentalome. It is a consensus panel used by RMH.

Genes on the panel, continued:
- RICTOR: green, (monoallelic; Neurodevelopmental disorder MONDO:0700092, RICTOR-related) PMID:39738822
- SERPINC1: green, (both monoallelic and biallelic (but biallelic mutations cause a more severe disease form); hereditary antithrombin deficiency MONDO:0013144; Thrombophilia 7 due to antithrombin III deficiency, MIM#613118) PMID:31359133 PMID:30356112
- ITGAV: green, (biallelic; Neurodevelopmental disorder with speech delay and behavioural abnormalities, MIM# 621372) PMID:39526957
- GFI1B: green, (both monoallelic and biallelic; Bleeding disorder, platelet-type, 17 MIM#187900) PMID:24325358 PMID:23927492
- PITX1: green, (monoallelic; Brachydactyly-elbow wrist dysplasia syndrome, MONDO:0008520; Clubfoot, MONDO:0007342) PMID:21775501 PMID:22258522
- ARL6IP6 (ARF like GTPase 6 interacting protein 6): red, (biallelic; Cutis marmorata telangiectatica congenita) PMID:31142202
- SPACA1: red, (biallelic; spermatogenic failure MONDO:0004983) PMID:34172998 PMID:22949614
- RBBP5: green, (monoallelic; neurodevelopmental disorder MONDO:0700092, RBBP5-related) PMID:39036895
- TIMP3: green, (monoallelic; Sorsby fundus dystrophy, MIM# 136900) PMID:7894485 PMID:10854443
- PTPA (protein phosphatase 2 phosphatase activator): amber, (both monoallelic and biallelic; Intellectual disability, MONDO: 36073231, PTPA-related; Parkinson disease MONDO:0005180, PTPA-related) PMID:36073231 PMID:37448355
- RPL17: green, (monoallelic; Diamond-Blackfan anaemia 22, MIM# 621262) PMID:39088281
- INSRR: red, (unknown)
- FAH: green, (biallelic; Tyrosinemia type I MONDO:0010161) PMID:8253378 PMID:1401056
- RPS27A: red, (monoallelic; Osteosarcoma, soft tissue sarcomas; Diamond Blackfan Anemia) PMID:28297620 PMID:24680683
- RHBDF1: amber, (biallelic; Dilated cardiomyopathy) PMID:32870709
- TRPC5: amber, (x-linked; Neurodevelopmental disorder, MONDO:0700092, TRPC5-related) PMID:24817631
- HMGCR (3-hydroxy-3-methylglutaryl-CoA reductase): green, (biallelic; autosomal recessive limb-girdle muscular dystrophy (MONDO: 0015152), HMGCR-related) PMID:18354102 PMID:29480216
- CFAP52: green, (biallelic; Heterotaxy, visceral, 10, autosomal, with male infertility, MIM#619607) PMID:25469542 PMID:33139725
- DEF6: green, (biallelic; Immunodeficiency 87 and autoimmunity, MONDO:0030457) PMID:31308374 PMID:32562707
- BTD (biotinidase): green, (biallelic; Biotinidase deficiency, MIM 253260) PMID:10801053 PMID:12359137
- ALG5: green, (monoallelic; Polycystic kidney disease 7, MIM# 620056) PMID:35896117
- VPS35L: green, (biallelic; Ritscher-Schinzel syndrome-3 (RTSC3), MIM#619135) PMID:25434475
- BUD23: red, (unknown)
- RFX5: green, (biallelic; Bare lymphocyte syndrome, type II, complementation group C MIM# 209920; Bare lymphocyte syndrome, type II, complementation group E MIM# 209920) PMID:9401005 PMID:29527204
- QRICH2: green, (biallelic; spermatogenic failure MONDO:0004983) PMID:30683861 PMID:31292949
- DTD1: red, (unknown)
- PROX1: red, (monoallelic; Congenital heart disease, MONDO:0005453)
- PLCD1: green, (both monoallelic and biallelic; Nail disorder, nonsyndromic congenital, 3, (leukonychia) MIM#151600; nonsyndromic congenital nail disorder 3 MONDO:0007900) PMID:21665001 PMID:22458588
- KRT83: amber, (both monoallelic and biallelic; Erythrokeratodermia variabilis et progressiva 5, MIM# 617756; Monilethrix , MIM#621170) PMID:27965375 PMID:15744029
- IL18BP: amber, (biallelic; {?Hepatitis, fulminant viral, susceptibility to}	618549) PMID:31213488
- SMPD1: green, (biallelic; Niemann-Pick disease, type A, MIM# 257200; MONDO:0009756) PMID:32292456 PMID:32280632
- PSAP: green, (both monoallelic and biallelic; Parkinson disease, AD; Combined SAP deficiency, MIM# 611721) PMID:32201884
- CCDC39: green, (biallelic; Ciliary dyskinesia, primary, 14, MIM# 613807) PMID:21131972 PMID:23255504
- PRPH: amber, (both monoallelic and biallelic; {Amyotrophic lateral sclerosis, susceptibility to} MIM#105400; Hereditary motor and sensory neuropathy MONDO:0015358, PRPH-related) PMID:20363051 PMID:15322088
- RNU12 (RNA, U12 small nuclear): green, (biallelic; CDAGS syndrome MIM#603116; Craniosynostosis, Delayed closure of the fontanelles, cranial defects, clavicular hypoplasia, Anal and Genitourinary malformations, a) PMID:34085356 PMID:27863452
- TWIST1: green, (monoallelic; Craniosynostosis 1, MIM# 123100; Saethre-Chotzen syndrome with or without eyelid anomalies, MIM# 101400) PMID:17343269 PMID:9585583
- RAB11B: green, (monoallelic; Neurodevelopmental disorder with ataxic gait, absent speech, and decreased cortical white matter 617807) PMID:29106825
- RIPOR2: amber, (both monoallelic and biallelic; Deafness, autosomal recessive 104, MIM# 616515; Deafness, autosomal dominant 21, MIM# 607017) PMID:24958875 PMID:32631815
- ZMYM2: green, (monoallelic; Congenital anomalies of kidney and urinary tract; Neurodevelopmental disorder) PMID:32891193
- POMT2: green, (biallelic; Muscular dystrophy-dystroglycanopathy (congenital with brain and eye anomalies), type A, 2 613150; Muscular dystrophy-dystroglycanopathy (congenital with mental)
- FGF20: amber, (biallelic; Renal hypodysplasia/aplasia 2, MIM#615721) PMID:22698282
- MED17: green, (biallelic; Microcephaly, postnatal progressive, with seizures and brain atrophy, MIM#613668) PMID:30345598
- REL: amber, (biallelic; Immunodeficiency 92, MIM# 619652; Combined immunodeficiency) PMID:31103457 PMID:34623332
- CALM3: green, (monoallelic; Long QT syndrome 16 MIM#618782; CPVT) PMID:31983240
- SLMAP: red, (monoallelic; Brugada syndrome, MONDO:0015263)
- RNASEH2B (ribonuclease H2 subunit B): green, (biallelic; Aicardi-Goutieres syndrome 2, MIM# 610181) PMID:16845400 PMID:33307271
- SLC51B: red, (biallelic; Bile acid malabsorption, primary, 2, MIM# 619481; Congenital diarrhoea) PMID:28898457
- XRCC3: red, (unknown)
- VSX1: amber, (monoallelic; Keratoconus 1, MIM# 148300) PMID:11978762 PMID:35296157
- EYA4: green, (monoallelic; Deafness, autosomal dominant 10, MIM# 601316; Cardiomyopathy, dilated, 1J, MIM# 605362) PMID:11159937 PMID:17568404
- COPB1: green, (biallelic; Baralle-Macken syndrome, MIM#	619255; Severe intellectual disability) PMID:33632302
- LRIG2: green, (biallelic; Urofacial syndrome 2, MIM# 615112) PMID:23313374 PMID:27855655
- RPL15: green, (monoallelic; Diamond-Blackfan anemia 12, MIM# 615550) PMID:23812780 PMID:29599205
- FIGLA: green, (both monoallelic and biallelic; Premature ovarian failure 6, MIM# 612310) PMID:18499083 PMID:25314148
- FLG2: green, (biallelic; Peeling skin syndrome 6, MIM#	618084) PMID:29758285 PMID:28884927
- NDUFAF1: green, (biallelic; Mitochondrial complex I deficiency, nuclear type 11 - MIM#618234) PMID:17557076 PMID:21931170
- APOC2: green, (biallelic; Hyperlipoproteinemia, type Ib MIM#207750) PMID:26044956
- SLC12A5: green, (both monoallelic and biallelic (but biallelic mutations cause a more severe disease form); Developmental and epileptic encephalopathy 34, MIM# 616645; {Epilepsy, idiopathic generalized, susceptibility to, 14}, MIM# 616685) PMID:26333769 PMID:27436767
- MSMB: red, (monoallelic; {Prostate cancer, hereditary, 13} 611928)
- CTDP1: green, (biallelic; Congenital cataracts, facial dysmorphism, and neuropathy, MIM# 604168) PMID:14517542 PMID:24690360
- MAP3K20: green, (both monoallelic and biallelic; Syndromic disease, MONDO:0002254, MAP3K20-related; Centronuclear myopathy 6 with fiber-type disproportion MIM#617760) PMID:27816943 PMID:26755636
- BMP2: green, (monoallelic; Short stature, facial dysmorphism, and skeletal anomalies with or without cardiac anomalies 1, MIM# 617877) PMID:29198724
- PLCE1: green, (biallelic; Nephrotic syndrome, type 3, MIM# 610725) PMID:17086182 PMID:18065803
- XBP1: red, (unknown) PMID:32294597 PMID:33325615
- CRYGS: green, (monoallelic; Cataract 20, multiple types MIM#116100) PMID:34014271 PMID:16141006
- LOXL1: red, (other; Exfoliation syndrome, susceptibility to, MIM#177650)
- LAMA2: green, (biallelic; LAMA2-related muscular dystrophy MONDO:0100228; Muscular dystrophy, congenital, merosin deficient or partially deficient, MIM# 607855) PMID:30055037
- ZEB1: green, (monoallelic; Corneal dystrophy, Fuchs endothelial, 6, MIM# 613270; Corneal dystrophy, posterior polymorphous, 3, MIM# 609141) PMID:16252232 PMID:20036349
- NFASC: green, (biallelic; Neurodevelopmental disorder with central and peripheral motor dysfunction; OMIM #618356) PMID:31501903 PMID:28940097
- LAMC2: green, (biallelic; Epidermolysis bullosa, junctional 3A, intermediate MIM#619785; Epidermolysis bullosa, junctional 3B, severe MIM#619786) PMID:11810295 PMID:25888738
- SMOC2: green, (biallelic; Dentin dysplasia, type I, with microdontia and misshapen teeth, MIM# 125400) PMID:22152679 PMID:23317772
- TIMM8A: green, (x-linked; Mohr-Tranebjaerg syndrome, MIM# 304700) PMID:11803487 PMID:11405816
- TXN2: amber, (biallelic; Combined oxidative phosphorylation deficiency 29, MIM# 616811) PMID:26626369 PMID:12529397
- PSMC3IP: green, (biallelic; Ovarian dysgenesis 3, MIM# 614324) PMID:21963259 PMID:35352317
- KIF12: green, (biallelic; Cholestasis, progressive familial intrahepatic, 8, MIM# 619662) PMID:30250217 PMID:30976738
- SHOC1: green, (biallelic; Spermatogenic failure 75, MIM#	619949) PMID:32741963 PMID:32900840
- DHX38: amber, (biallelic; Retinitis pigmentosa 84, MIM# 618220) PMID:24737827 PMID:30208423
- NAA16: amber, (monoallelic; Congenital heart disease, MONDO:0005453, NAA16-related) PMID:41148812 PMID:23665959
- MTPAP: green, (biallelic; Spastic ataxia 4, autosomal recessive 613672; Lethal encephalopathy) PMID:20970105 PMID:25008111
- MTRR: green, (biallelic; Homocystinuria-megaloblastic anaemia, cbl E type, MIM# 236270) PMID:12555939 PMID:15714522
- TEKT3: amber, (biallelic; Spermatogenic failure, MONDO:0004983, TEKT3-related) PMID:36708031
- PCNA: amber, (biallelic; hereditary ataxia MONDO:0100309)
- UROC1: amber, (biallelic; Urocanase deficiency, MIM#276880) PMID:19304569 PMID:30619714
- DUT: green, (biallelic; Bone marrow failure and diabetes mellitus syndrome (MIM#620044)) PMID:28073829 PMID:35611808
- SPAG7: red, (monoallelic; Periodic fever, aphthous stomatitis, pharyngitis and adenopathy (PFAPA) syndrome, MONDO:0018540) PMID:24452265
- SASH3: green, (x-linked; Immunodeficiency 102, MIM# 301082) PMID:33876203
- PSMB1: amber, (biallelic; Neurodevelopmental disorder MONDO:0700092, PSMB1-related) PMID:32129449
- CC2D1A: green, (biallelic; Intellectual developmental disorder, autosomal recessive 3, MIM# 608443) PMID:25066123
- SLFN14: green, (monoallelic; Bleeding disorder, platelet-type, 20, MIM#	616913) PMID:26280575 PMID:26769223
- TUBA1C: green, (biallelic; Oocyte/zygote/embryo maturation arrest 24, MIM# 621232) PMID:39209701
- CDC73: green, (monoallelic; Hyperparathyroidism-jaw tumour syndrome, MIM# 145001; Hyperparathyroidism, familial primary, MIM# 145000) PMID:12434154
- WDR1: green, (biallelic; Periodic fever, immunodeficiency, and thrombocytopenia syndrome, MIM#150550; Neutropaenia) PMID:27994071 PMID:27557945
- PCSK1: green, (biallelic; Obesity with impaired prohormone processing MIM#600955) PMID:30383237
- AP1S2: green, (x-linked; Pettigrew syndrome, MIM# 304340) PMID:17186471 PMID:17617514
- CYB5R3: green, (biallelic; Methaemoglobinaemia, type I and II, MIM# 250800) PMID:2107882 PMID:1707593
- DDX23: green, (monoallelic; Neurodevelopmental disorder, MONDO:0700092, DDX23-related) PMID:33057194 PMID:34050707
- PTBP2: amber, (monoallelic; Neurodevelopmental disorder (MONDO:0700092), PTBP2-related) PMID:40965981
- ADAMTS6: green, (monoallelic; Connective tissue disorder MONDO:0003900, ADAMTS6-related)
- FOXA2: green, (monoallelic; Hyperinsulinism MONDO:0002177; Hypopituitarism, MONDO:0005152) PMID:29329447 PMID:28973288
- SIX3: green, (monoallelic; Holoprosencephaly 2, MIM# 157170; MONDO:0007999) PMID:10369266 PMID:16323008
- OTP: amber, (monoallelic; Obesity disorder, MONDO:0011122, OTP-related) PMID:39813316 PMID:29107289
- ROBO3: green, (biallelic; Gaze palsy, familial horizontal, with progressive scoliosis, 1 (MIM# 607313)) PMID:15105459 PMID:32373565
- MYH9: green, (monoallelic; Deafness, autosomal dominant 17, MIM# 603622; Macrothrombocytopenia and granulocyte inclusions with or without nephritis or sensorineural hearing loss, MIM# 155) PMID:9390828 PMID:24890873
- C1QB: green, (biallelic; C1q deficiency, MIM# 613652) PMID:2894352 PMID:17513176
- SPRY4: amber, (monoallelic; Hypogonadotropic hypogonadism 17 with or without anosmia, MIM# 615266) PMID:23643382 PMID:31200363
- ABCC6: green, (both monoallelic and biallelic; Arterial calcification, generalized, of infancy, 2, MIM# 614473; Pseudoxanthoma elasticum, MIM# 264800) PMID:11536079 PMID:28102862
- CETN3: red, (biallelic; microcephaly, MONDO:0001149, CETN3-related) PMID:40926052
- GPC4: green, (x-linked; Keipert syndrome OMIM# 301026) PMID:30982611
- OGT (O-linked N-acetylglucosamine (GlcNAc) transferase): green, (x-linked; Mental retardation, X-linked 106, MIM# 300997) PMID:28302723 PMID:28584052
- IFNGR1: green, (both monoallelic and biallelic; Immunodeficiency 27A, mycobacteriosis, AR, MIM# 209950; Immunodeficiency 27B, mycobacteriosis, AD, MIM# 615978) PMID:7815885 PMID:8960475
- CSTB: green, (both monoallelic and biallelic; Epilepsy, progressive myoclonic 1A (Unverricht and Lundborg) MIM# 254800; Keratolytic winter erythema (MIM#148370)) PMID:32920378 PMID:18028412
- ACVRL1: green, (monoallelic; Telangiectasia, hereditary hemorrhagic, type 2 MIM#600376)
- KCNA4: red, (monoallelic; Epilepsy, MONDO:0005027, KCNA4-related) PMID:40472070
- CFAP206: amber, (biallelic; Spermatogenic failure 102, MIM# 621387) PMID:34255152
- AMELX: green, (x-linked; Amelogenesis imperfecta, type 1E, MIM# 301200) PMID:17189466 PMID:22243263
- SPAG17: green, (biallelic; Spermatogenic failure 55, MIM#619380) PMID:28548327 PMID:40330001
- CASK: green, (x-linked; FG syndrome 4 MIM#300422; Intellectual developmental disorder and microcephaly with pontine and cerebellar hypoplasia MIM#300749) PMID:24278995
- TBX22: green, (x-linked; Cleft palate with ankyloglossia, MIM# 303400; Abruzzo-Erickson syndrome, MIM# 302905) PMID:11559848 PMID:12374769
- ARMC2: green, (biallelic; Spermatogenic failure 38, MIM#	618433) PMID:40158138 PMID:38492154
- DLL1: green, (monoallelic; Intellectual disability; autism) PMID:31353024
- KHK (ketohexokinase): amber, (biallelic; Fructosuria MIM#229800; Disorders of fructose metabolism) PMID:7833921 PMID:27604308
- ATP6V0A4: green, (biallelic; Renal tubular acidosis, distal, autosomal recessive, MIM#602722) PMID:12414817 PMID:10973252
- SLC7A7: green, (biallelic; Lysinuric protein intolerance, MIM# 222700) PMID:10080182 PMID:18716612
- F13B: green, (biallelic; Factor XIIIB deficiency, 613235) PMID:20331752 PMID:26247044
- KMO: red, (biallelic; pellagra MONDO:0019975) PMID:28187857 PMID:24189070
- POU4F1: green, (monoallelic; Childhood-onset ataxia, intention tremor, and hypotonia syndrome (ATITHS) , MIM#619352) PMID:33783914 PMID:8876243
- CRYBA4: green, (monoallelic; Cataract 23, MIM# 610425) PMID:16960806 PMID:16960806
- GLI2 (GLI family zinc finger 2): green, (monoallelic; Culler-Jones syndrome, MIM#615849; Holoprosencephaly 9, MIM# 61082)) PMID:14581620 PMID:17096318
- ZBTB7A: green, (monoallelic; Macrocephaly, neurodevelopmental delay, lymphoid hyperplasia, and persistent fetal hemoglobin (MIM#619769)) PMID:34515416 PMID:31645653
- TTC21A: green, (biallelic; spermatogenic failure MONDO:0004983) PMID:30929735
- TCTN2: green, (biallelic; Joubert syndrome 24, MIM# 616654; MONDO:0014724) PMID:21462283 PMID:21565611
- NCKAP1L: green, (biallelic; Immunodeficiency; Immune dysregulation) PMID:32647003
- DLL4: green, (monoallelic; Adams-Oliver syndrome 6, MIM#616589) PMID:26299364 PMID:33899511
- EIF2A: amber, (biallelic; Intellectual disability, epilepsy; MONDO:0700092)
- PNPLA2: green, (biallelic; Neutral lipid storage disease with myopathy MIM#610717) PMID:18952067 PMID:25287355
- MBNL1: red, (unknown)
- CCDC149: red, (biallelic; Cryptorchidism, MONDO:0009047, CCDC149-related) PMID:40459248
- EIF2B5: green, (biallelic; leukoencephalopathy with vanishing white matter MONDO:0011380; ataxia) PMID:11704758 PMID:12325082
- RPL26 (ribosomal protein L26): green, (monoallelic; Diamond-Blackfan anaemia 11, MIM# 614900) PMID:22431104 PMID:39268718
- TMEM63C: green, (biallelic; Spastic paraplegia 87, autosomal recessive, MIM# 619966)
- FAN1: green, (biallelic; Interstitial nephritis, karyomegalic, MIM# 614817) PMID:22772369 PMID:16678356
- IMPG2: green, (both monoallelic and biallelic; Retinitis pigmentosa 56, MIM#613581; Macular dystrophy, vitelliform, 5, MIM#	616152) PMID:32242237
- LAMB1: green, (both monoallelic and biallelic; Lissencephaly 5, MIM# 615191; Leukoencephalopathy, adult-onset, MIM# 621424) PMID:23472759 PMID:25925986
- KCNAB3: red, (monoallelic; Neurodevelopmental disorder (MONDO#0700092), KCNAB3-related) PMID:37396552 PMID:32990398
- RPSA: green, (monoallelic; Asplenia, isolated congenital 271400; Idiopathic intestinal varices) PMID:23579497 PMID:31498527
- PNKD: green, (monoallelic; Paroxysmal nonkinesigenic dyskinesia 1, MIM# 118800; MONDO:0007326) PMID:15262732 PMID:15496428
- ANK3: green, (both monoallelic and biallelic; Mental retardation, autosomal recessive, 37 615493; Intellectual disability, autosomal dominant) PMID:23390136 PMID:28687526
- SEMA4A: amber, (biallelic; Cone-rod dystrophy 10, 610283; Retinitis pigmentosa 35, 610282) PMID:16199541 PMID:28805479
- MESD: green, (biallelic; Osteogenesis imperfecta, type XX, MIM#	618644) PMID:31564437
- MYO7A: green, (both monoallelic and biallelic; Deafness, autosomal dominant 11, MIM# 601317; Deafness, autosomal recessive 2, 600060) PMID:9354784 PMID:15300860
- CWF19L1: green, (biallelic; Spinocerebellar ataxia, autosomal recessive 17, MIM#616127; intellectual disability, developmental delay) PMID:25361784 PMID:15981765
- DVL3: green, (monoallelic; Robinow syndrome, autosomal dominant 3 MIM#616894) PMID:26924530
- MFSD2A: green, (biallelic; Microcephaly 15, primary, autosomal recessive, MIM# 616486) PMID:26005865 PMID:26005868
- LRTOMT: green, (biallelic; Deafness, autosomal recessive 63, MIM# 611451) PMID:18953341 PMID:18794526
- SLC25A24: green, (monoallelic; Fontaine progeroid syndrome, MIM#612289) PMID:29100093 PMID:29100094
- ZNF124: red, (biallelic; Retinitis pigmentosa, MONDO:0019200, ZNF124-related) PMID:41708596
- GLIS3: green, (biallelic; Diabetes mellitus, neonatal, with congenital hypothyroidism, MIM#610199) PMID:21139041 PMID:35410112
- PLXNC1: red, (monoallelic; Malformations of cortical development) PMID:36808730
- PPP5C: amber, (monoallelic; Neurodevelopmental disorder, MONDO:0700092, PPP5C-related) PMID:35361529 PMID:25363768
- GAA: green, (biallelic; Glycogen storage disease II, MIM# 232300; MONDO:0009290)
- PCBP2: green, (monoallelic; neurodevelopmental disorder MONDO:0700092, PCBP2-related) PMID:38965372
- CEL: green, (monoallelic; Maturity-onset diabetes of the young, type VIII) PMID:24062244 PMID:21784842
- TBCB (tubulin folding cofactor B): amber, (biallelic; Neurodevelopmental disorder with behavioral abnormalities and childhood onset spastic paraplegia, MIM# 621382)
- ADAR: green, (both monoallelic and biallelic; Aicardi-Goutieres syndrome 6, MIM# 615010; Dyschromatosis symmetrica hereditaria, MIM# 127400)
- GCDH: green, (biallelic; Glutaric aciduria, type I MIM#231670; Organic acidurias) PMID:27604308 PMID:8541831
- CSF2RB: green, (biallelic; Surfactant metabolism dysfunction, pulmonary, 5, MIM#614370) PMID:21205713 PMID:27514590
- CHIT1: red, (unknown; [Chitotriosidase deficiency] MIM#614122) PMID:23430794
- WWP1: red, (monoallelic; Neurodevelopmental disorder, MONDO:0700092, WWP1-related) PMID:41786693 PMID:32699206
- LRRC32: amber, (biallelic; Cleft palate, proliferative retinopathy, and developmental delay (CPPRDD) syndrome, MIM# 619074) PMID:30976112 PMID:41041957
- ARHGAP35: green, (monoallelic; Hypogonadotropic hypogonadism, MONDO:0015770, ARHGAP35-related; neurodevelopmental disorder, ARHGAP35-related MONDO#0700092) PMID:33057194 PMID:36450800
- VPS35: green, (monoallelic; Parkinson disease 17, MIM# 614203) PMID:21763482 PMID:21763483
- CHRM1: amber, (monoallelic; Neurodevelopmental delay; intellectual disability) PMID:34212451 PMID:31981491
- EHBP1: red, (unknown; {Prostate cancer, hereditary, 12} MIM#611868)
- MSL3: green, (x-linked; Basilicata-Akhtar syndrome, OMIM # 301032) PMID:33173220
- CLCC1: amber, (biallelic; Retinitis pigmentosa 32, MIM# 609913) PMID:30157172
- EXTL3: green, (biallelic; Immunoskeletal dysplasia with neurodevelopmental abnormalities, MIM# 617425) PMID:28132690 PMID:28148688
- PIGQ: green, (biallelic; Epileptic encephalopathy, early infantile, 77, MIM#	618548) PMID:25558065 PMID:24463883
- ANKS6: green, (biallelic; Nephronophthisis 16, MIM# 615382; MONDO:0014158) PMID:23793029 PMID:31678577
- FGD1: green, (x-linked; Aarskog-Scott syndrome, MIM # 305400; Mental retardation, X-linked syndromic 16, MIM# 305400) PMID:7954831 PMID:20082460
- KDM4B: green, (monoallelic; Intellectual developmental disorder, autosomal dominant 65, MIM# 619320; Global developmental delay, intellectual disability and neuroanatomical defects)
- CYP11B1 (cytochrome P450 family 11 subfamily B member 1): green, (both monoallelic and biallelic; Adrenal hyperplasia, congenital, due to 11-beta-hydroxylase deficiency, MIM# 202010; Aldosteronism, glucocorticoid-remediable, MIM# 103900) PMID:8768848 PMID:1731223
- H1-4: green, (monoallelic; Rahman syndrome, MIM# 617537) PMID:28475857 PMID:33270410
- HRAS: green, (monoallelic; Costello syndrome, MIM# 218040) PMID:16329078 PMID:16372351
- RIPK1: green, (both monoallelic and biallelic; Immunodeficiency 57, MIM#618108) PMID:30026316 PMID:30591564
- MICA: red, (unknown)
- UQCRQ: amber, (biallelic; Mitochondrial complex III deficiency, nuclear type 4, MIM# 615159) PMID:18439546
- ENTPD1 (ectonucleoside triphosphate diphosphohydrolase 1): green, (biallelic; Spastic paraplegia 64, autosomal recessive MIM#615683) PMID:24482476 PMID:30652007
- KGD4: amber, (biallelic; Leigh syndrome - MONDO:0009723, MRPS36/KGD4-related) PMID:38685873
- THG1L: amber, (biallelic; Spinocerebellar ataxia, autosomal recessive 28, MIM#	618800) PMID:27307223 PMID:31168944
- PACS2: green, (monoallelic; Developmental and epileptic encephalopathy 66 - MIM#618067) PMID:29656858 PMID:34894068
- RNASEH2C: green, (biallelic; Aicardi-Goutieres syndrome 3 (MIM# 610329), AR) PMID:24183309 PMID:23322642
- SLC25A25: red, (monoallelic; Nephrolithiasis MONDO:0008171,SLC25A25 related) PMID:34346195
- ENPP5: red, (biallelic; Skeletal dysplasia, MONDO:0018230, ENPP5-related) PMID:40457511
- NHEJ1: green, (biallelic; Severe combined immunodeficiency with microcephaly, growth retardation, and sensitivity to ionizing radiation, MIM# 611291; Cernunnos-XLF deficiency MONDO:00126) PMID:37580330 PMID:30898087
- COQ4: green, (biallelic; Coenzyme Q10 deficiency, primary, 7, MIM# 616276; Spastic ataxia 10, autosomal recessive, MIM# 620666) PMID:25658047 PMID:26185144
- CTRC: amber, (other; {Pancreatitis, chronic, susceptibility to}, MIM#167800) PMID:18059268 PMID:18172691
- ATG16L1: red, (unknown; {Inflammatory bowel disease (Crohn disease) 10} MIM#611081)
- ESR1: green, (biallelic; Estrogen resistance, MIM# 615363) PMID:27754803 PMID:23841731
- ARID5B: red, (unknown)
- SELENON: green, (biallelic; Myopathy, congenital, with fiber-type disproportion, MIM# 255310; Muscular dystrophy, rigid spine, 1, MIM# 602771) PMID:11528383 PMID:12192640
- KRT6B: green, (monoallelic; Pachyonychia congenita 4 (MIM#615728)) PMID:31823354
- ANKH: green, (monoallelic; Chondrocalcinosis 2 MIM#118600; Craniometaphyseal dysplasia MIM#123000) PMID:32366894
- NFKBIA: green, (monoallelic; Ectodermal dysplasia and immunodeficiency 2 MIM# 612132; Ectodermal dysplasia)
- FUT1 (fucosyltransferase 1 (H blood group)): red, (biallelic; [Bombay phenotype] MIM#616754) PMID:7912436 PMID:21804525
- UBA1: green, (x-linked; Spinal muscular atrophy, X-linked 2, infantile, MIM# 301830; Autoinflammatory disease, adult onset: VEXAS syndrome (vacuoles, E1 enzyme, X-linked, autoinflammat) PMID:33690815 PMID:18179898
- POLR1A: green, (both monoallelic and biallelic; Leukodystrophy, hypomyelinating, 27, MIM# 620675; Acrofacial dysostosis, Cincinnati type, (MIM#616462)) PMID:25913037 PMID:28051070
- CFAP119: red, (biallelic; Spermatogenic failure, MONDO:0004983, CCDC189-related) PMID:40759592
- PUS7 (pseudouridine synthase 7): green, (biallelic; Intellectual developmental disorder with abnormal behavior, microcephaly, and short stature; OMIM #618342) PMID:30526862 PMID:30778726
- CENATAC: amber, (biallelic; Mosaic variegated aneuploidy syndrome 4 (MIM#620153)) PMID:34009673
- TNC: green, (monoallelic; Deafness, autosomal dominant 56, MIM# 615629) PMID:23936043 PMID:34093110
- TRAPPC2: green, (x-linked; Spondyloepiphyseal dysplasia tarda, MIM# 313400) PMID:10431248 PMID:14755465
- SLIRP: red, (biallelic; Inborn mitochondrial metabolism disorder MONDO:0004069, SLIRP-related) PMID:34426662
- PRDM8: red, (biallelic; Epilepsy, progressive myoclonic, 10 MIM#616640) PMID:2296154 PMID:35034233
- CASP1: red, (biallelic; Inborn error of immunity, MONDO:0003778, CASP1-related; Absent IL18 and lymphopenia but no clinical disease) PMID:41101739
- CPS1: green, (biallelic; Carbamoylphosphate synthetase I deficiency MIM#237300) PMID:31268178 PMID:8486760
- UROS: green, (biallelic; Porphyria, congenital erythropoietic (MIM#263700)) PMID:28334762 PMID:27512208
- PRF1: green, (biallelic; Aplastic anemia 609135; Hemophagocytic lymphohistiocytosis, familial, 2 603553) PMID:19487666
- SOX9: green, (monoallelic; Campomelic dysplasia, MIM# 114290; Campomelic dysplasia, MONDO:0007251) PMID:20301724
- NCDN: green, (both monoallelic and biallelic; Neurodevelopmental disorder with infantile epileptic spasms (NEDIES), MIM#619373) PMID:33711248
- CA4: red, (monoallelic; Retinitis pigmentosa 17, MIM# 600852) PMID:15563508 PMID:15090652
- HADHA: green, (biallelic; LCHAD deficiency, MIM# 609016; MONDO:0012173)
- LYZ (lysozyme): green, (monoallelic; Amyloidosis, renal, MIM# 105200; Amyloidosis, hereditary systemic 5, MIM#	620658) PMID:1808634 PMID:8464497
- MEGF8: green, (biallelic; Carpenter syndrome, MIM#614976) PMID:23063620
- CSPP1: green, (biallelic; Joubert syndrome 21, MIM# 615636; MONDO:0014288) PMID:24360808 PMID:24360803
- UPF1: green, (monoallelic; neurodevelopmental disorder, MONDO:0700092, UPF1-related) PMID:33057194 PMID:28135719
- BCAS2: red, (monoallelic; Hyper IgM syndrome, MONDO:0003947, BCAS2-related) PMID:40585763
- ZBTB24: green, (biallelic; Immunodeficiency-centromeric instability-facial anomalies syndrome 2, MIM# 614069; MONDO:0013553) PMID:21596365 PMID:21906047
- ARSK: green, (biallelic; Mucopolysaccharidosis MONDO:0019249, ARSK-related) PMID:34916232 PMID:32856704
- FREM2: green, (biallelic; Cryptophthalmos, unilateral or bilateral, isolated MIM#123570; Fraser syndrome 2 MIM#617666) PMID:15838507 PMID:18203166
- ARAF: amber, (x-linked; Lymphatic malformation, MONDO:0019313, ARAF-related) PMID:31263281
- GEMIN5: green, (biallelic; Neurodevelopmental disorder with cerebellar atrophy and motor dysfunction, MIM# 619333) PMID:33963192
- PSMC3: green, (both monoallelic and biallelic; Ebstein-Bezieau neurodevelopmental syndrome, MIM# 621539; Deafness, cataract, impaired intellectual development, and polyneuropathy, MIM#619354) PMID:32500975 PMID:37256937
- SCN10A: green, (both monoallelic and biallelic; Episodic pain syndrome, familial, 2 MIM#615551; Neurodevelopmental disorder (MONDO#0700092), SCN10A-related) PMID:23115331 PMID:33775738
- RALA: green, (monoallelic; Hiatt-Neu-Cooper neurodevelopmental syndrome, MIM# 619311; Intellectual disability) PMID:30500825
- SLC40A1: green, (monoallelic; Haemochromatosis, type 4, MIM# 606069) PMID:11431687 PMID:11518736
- SRC: green, (monoallelic; Thrombocytopaenia 6, MIM#	616937) PMID:31204551 PMID:26936507
- MYO1E: green, (biallelic; Glomerulosclerosis, focal segmental, 6, MIM# 614131) PMID:21756023 PMID:31520189
- IHH: green, (both monoallelic and biallelic (but biallelic mutations cause a more severe disease form); Acrocapitofemoral dysplasia MIM#607778; Brachydactyly, type A1 MIM#112500) PMID:34530144 PMID:12632327
- CHRNB1: green, (both monoallelic and biallelic; Myasthenic syndrome, slow-channel congenital, 601462 Myasthenic syndrome, congenital, 2A, slow-channel, 616313; Myasthenic syndrome, congenital, 2C, associated ) PMID:8872460 PMID:8651643
- ACBD5: green, (biallelic; Retinal dystrophy with leukodystrophy, MIM# 618863) PMID:27799409 PMID:23105016
- PROC: green, (both monoallelic and biallelic (but biallelic mutations cause a more severe disease form); Thrombophilia due to protein C deficiency, autosomal dominant (176860); Thrombophilia due to protein C deficiency, autosomal recessive (612304)) PMID:22545135 PMID:30925296
- CRNKL1: green, (monoallelic; Microcephaly, progressive, with simplified gyral pattern and cerebellar hypoplasia, MIM# 621436)
- ASCL1: amber, (monoallelic; Central hypoventilation syndrome, congenital, MIM# 209880) PMID:14532329
- TMEM231: green, (biallelic; Joubert syndrome 20, MIM# 614970; MONDO:0013994) PMID:23012439 PMID:23349226
- LMOD1: amber, (biallelic; Megacystis-microcolon-intestinal hypoperistalsis syndrome 3, MIM# 619362) PMID:28292896
- SNX14: green, (biallelic; Spinocerebellar ataxia, autosomal recessive 20 (MIM#616354)) PMID:25439728 PMID:25848753
- ILDR1: green, (biallelic; Deafness, autosomal recessive 42, MIM# 609646) PMID:21255762 PMID:23226338
- YKT6: amber, (biallelic; Syndromic disease, MONDO:0002254, YKT6-related) PMID:38522068
- CLDN10 (claudin 10): green, (biallelic; HELIX syndrome MIM#617671; hypohidrosis, electrolyte imbalance, lacrimal gland dysfunction, ichthyosis, and xerostomia (HELIX))
- AIRE: green, (both monoallelic and biallelic; Autoimmune polyendocrinopathy syndrome , type I, with or without reversible metaphyseal dysplasia, MIM#240300)
- PROSER1: red, (biallelic; Syndromic disease MONDO:0002254, PROSER1-related) PMID:35229282
- FASTKD5: green, (biallelic; Mitochondrial complex IV deficiency, nuclear type 24, MIM# 621431)
- SLC5A5 (solute carrier family 5 member 5): green, (biallelic; Thyroid dyshormonogenesis 1, MIM# 274400; MONDO:0020716) PMID:9745458 PMID:9171822
- PTPN14: green, (biallelic; Choanal atresia and lymphoedema, MIM# 613611) PMID:20826270
- RAB34: green, (biallelic; Orofaciodigital syndrome 20, MIM#620718)
- FRA10AC1: green, (biallelic; Neurodevelopmental disorder with growth retardation, dysmorphic facies, and corpus callosum abnormalities, MIM# 620113) PMID:15203205 PMID:34694367
- BBS1: green, (biallelic; Bardet-Biedl syndrome 1, MIM# 209900) PMID:20177705 PMID:15637713
